Set: NDFIP2-AS1
Species: Homo sapiens
Database: Enrichr library lncHUB lncRNA Co-Expression
Set type: genes whose expression correlates most with the named gene across public RNA-seq samples
Resource: https://amp.pharm.mssm.edu/lnchub/

Genes (100):
- ADAP1 (ArfGAP with dual PH domains 1)
- ADAT3 (adenosine deaminase tRNA specific 3)
- ADGRF4 (adhesion G protein-coupled receptor F4)
- ADORA2B (adenosine A2b receptor)
- ARHGAP27 (Rho GTPase activating protein 27)
- ASCL2 (achaete-scute family bHLH transcription factor 2)
- B3GNT3 (UDP-GlcNAc:betaGal beta-1,3-N-acetylglucosaminyltransferase 3)
- B3GNT8 (UDP-GlcNAc:betaGal beta-1,3-N-acetylglucosaminyltransferase 8)
- BAK1 (BCL2 antagonist/killer 1)
- C5orf52 (chromosome 5 open reading frame 52)
- CAPN1 (calpain 1)
- CAPN15 (calpain 15)
- CARD10 (caspase recruitment domain family member 10)
- CDCP1 (CUB domain containing protein 1)
- CDK8 (cyclin dependent kinase 8)
- CDX1 (caudal type homeobox 1)
- CDX2 (caudal type homeobox 2)
- CKMT1A (creatine kinase, mitochondrial 1A)
- CKMT1B (creatine kinase, mitochondrial 1B)
- COX19 (cytochrome c oxidase assembly factor COX19)
- CRYBG2 (crystallin beta-gamma domain containing 2)
- DTX2 (deltex E3 ubiquitin ligase 2)
- EFNA2 (ephrin A2)
- EFNB1 (ephrin B1)
- EIF6 (eukaryotic translation initiation factor 6)
- EPHA2 (EPH receptor A2)
- EPHB2 (EPH receptor B2)
- EPPK1 (epiplakin 1)
- EPS8L3 (EPS8 signaling adaptor L3)
- ERICH6B (glutamate rich 6B)
- ETHE1 (ETHE1 persulfide dioxygenase)
- ETS2 (ETS proto-oncogene 2, transcription factor)
- FAM120A2P (family with sequence similarity 120A2, pseudogene)
- FBXL6 (F-box and leucine rich repeat protein 6)
- FERMT1 (FERM domain containing kindlin 1)
- FUT3 (fucosyltransferase 3 (Lewis blood group))
- FUT5 (fucosyltransferase 5)
- GAL3ST2 (galactose-3-O-sulfotransferase 2)
- GJB3 (gap junction protein beta 3)
- GJB5 (gap junction protein beta 5)
- GPA33 (glycoprotein A33)
- GPR15LG (G protein-coupled receptor 15 ligand)
- GPR35 (G protein-coupled receptor 35)
- HPCA (hippocalcin)
- HPS6 (HPS6 biogenesis of lysosomal organelles complex 2 subunit 3)
- IL22RA1 (interleukin 22 receptor subunit alpha 1)
- INAVA (innate immunity activator)
- ITGA6 (integrin subunit alpha 6)
- ITGB4 (integrin subunit beta 4)
- KLF5 (KLF transcription factor 5)
- LAD1 (ladinin 1)
- LLGL2 (LLGL scribble cell polarity complex component 2)
- MFSD11 (major facilitator superfamily domain containing 11)
- MINK1 (misshapen like kinase 1)
- MISP (mitotic spindle positioning)
- MST1R (macrophage stimulating 1 receptor)
- NDFIP2 (Nedd4 family interacting protein 2)
- NIPAL1 (NIPA like domain containing 1)
- NOXO1 (NADPH oxidase organizer 1)
- NRARP (NOTCH regulated ankyrin repeat protein)
- OVOL1 (ovo like transcriptional repressor 1)
- PDSS1 (decaprenyl diphosphate synthase subunit 1)
- PGAM5 (PGAM family member 5, mitochondrial serine/threonine protein phosphatase)
- PHGR1 (proline, histidine and glycine rich 1)
- PHLDA2 (pleckstrin homology like domain family A member 2)
- PKP3 (plakophilin 3)
- PLCB3 (phospholipase C beta 3)
- PLEK2 (pleckstrin 2)
- PLEKHG6 (pleckstrin homology and RhoGEF domain containing G6)
- POF1B (POF1B actin binding protein)
- PPIAL4C (peptidylprolyl isomerase A like 4C)
- PPP1R13L (protein phosphatase 1 regulatory subunit 13 like)
- PTK6 (protein tyrosine kinase 6)
- R3HDML (R3H domain containing like)
- RIN1 (Ras and Rab interactor 1)
- RNF126 (ring finger protein 126)
- RPS6KA4 (ribosomal protein S6 kinase A4)
- SACK1B (scaffolding CK1 anchoring protein B)
- SACK1G (scaffolding CK1 anchoring protein G)
- SACK1H (scaffolding CK1 anchoring protein H)
- SERPINB5 (serpin family B member 5)
- SH2D3A (SH2 domain containing 3A)
- SH3RF2 (SH3 domain containing ring finger 2)
- SLC25A5 (solute carrier family 25 member 5)
- SLC35E4 (solute carrier family 35 member E4)
- SMAGP (small cell adhesion glycoprotein)
- SOWAHC (sosondowah ankyrin repeat domain family member C)
- ST14 (ST14 transmembrane serine protease matriptase)
- TICAM1 (TIR domain containing adaptor molecule 1)
- TMEM238L (transmembrane protein 238 like)
- TMEM45B (transmembrane protein 45B)
- TMEM54 (transmembrane protein 54)
- TOR4A (torsin family 4 member A)
- TRABD2A (TraB domain containing 2A)
- TTC22 (tetratricopeptide repeat domain 22)
- TUBA4A (tubulin alpha 4a)
- UCHL3 (ubiquitin C-terminal hydrolase L3)
- VIL1 (villin 1)
- ZNF575 (zinc finger protein 575)
- ZNF598 (zinc finger protein 598, E3 ubiquitin ligase)
